Organism: Homo sapiens
Source: DSigDB
Evidence: approved drug, ChEMBL activity

Targets (6):
- CYP2C19 (cytochrome P450 family 2 subfamily C member 19)
- HPSE (heparanase)
- CYP2D6 (cytochrome P450 family 2 subfamily D member 6 (gene/pseudogene))
- CYP3A4 (cytochrome P450 family 3 subfamily A member 4)
- CYP2C9 (cytochrome P450 family 2 subfamily C member 9)
- CYP1A2 (cytochrome P450 family 1 subfamily A member 2)

Compound: labetalol
